Organism: Caenorhabditis elegans
Source: WormEnrichr library GO Biological Process GeneRIF Predicted zscore
Set type: genes predicted for the term from their co-expression with genes already linked to it

Genes (200):
dpy-21, ldb-1, arrd-4, kpc-1, ddr-1, F26F12.3, hbl-1, exc-7, pkn-1, sup-37, wdfy-3, hlh-30, hda-4, T09B4.5, dys-1, crb-1, Y39G10AR.11, fln-2, cbp-1, igcm-3, daf-3, unc-73, cfi-1, cnt-2, gei-4,
F57A8.1, vab-15, miz-1, gei-8, fmi-1, cam-1, zag-1, unc-83, lrp-2, F33G12.6, hst-3.2, B0198.3, shn-1, myrf-2, sec-16A.2, zoo-1, bam-2, ddr-2, lgl-1, ceh-20, nlr-1, sdn-1, gck-4, R04E5.8, ncam-1,
syd-9, toca-1, efn-4, klc-2, hif-1, sma-9, bed-2, syd-2, unc-70, C14A11.2, vab-1, syg-1, chd-3, syg-2, C46C2.2, mig-38, daf-19, tub-2, mec-8, kal-1, gogo-1, syd-1, sma-1, frm-5.1, mab-20,
fmil-1, tln-1, osg-1, chts-1, clec-78, bug-1, lron-11, unc-51, unc-34, zfh-2, rga-9, dep-1, F25F8.1, lin-14, afd-1, frm-7, dlg-1, vab-3, lin-17, C06B8.7, tol-1, slo-1, let-526, attf-4, sax-3,
F52G3.1, F53B3.5, set-16, F46H5.4, sor-1, egl-46, F14B4.1, W06H8.6, ncx-3, smp-1, nsy-1, rho-1, din-1, cdh-1, grdn-1, jmjd-3.1, ajm-1, K10C3.4, ptp-1, pqn-41, scd-1, gap-2, plx-2, R03H10.2, tag-278,
igcm-1, ephx-1, coh-1, cdh-3, set-19, dex-1, ztf-6, Y43F8C.3, magi-1, ptrn-1, jac-1, aat-3, dgn-1, zfp-1, sup-12, ttx-1, unc-53, W03G11.4, F54C8.6, chd-7, egl-44, gpb-1, dpy-23, unc-5, rpm-1,
Y75B8A.6, daf-1, sup-26, pha-4, K09F5.6, lrch-1, F47G4.4, ced-11, ebax-1, lrk-1, F10G8.8, T28D6.4, madd-2, rig-1, snf-1, hlb-1, dip-2, spc-1, mig-15, unc-44, rsf-1, cst-2, hmr-1, lin-59, aex-3,
egl-19, hpk-1, ttyh-1, F07C6.4, dpy-22, nhr-25, toe-4, ptp-3, egl-27, unc-84, elks-1, ten-1, mig-10, cdh-9, plx-1, apl-1, lit-1, ceh-6, alg-1, ZK287.1, egl-30, atgp-1, apa-2, Y64G10A.7, unc-33

Set: transmembrane receptor protein tyrosine kinase signaling pathway (GO:0007169)
